Disease: Spontaneous Coronary Artery Dissection
Species: Homo sapiens
Database: Rat Genome Database disease ontology annotations
Identifier: DOID:9005332
Synonyms: idiopathic SCAD; idiopathic spontaneous coronary artery dissection
Parent terms: is a vascular disease; is a Coronary Vessel Anomalies
Evidence codes: EXP inferred from experiment; IAGP association of genotype and phenotype

Genes annotated directly (3):
- SMAD3 (SMAD family member 3): IAGP from ClinVar PMID:25741868
- PHACTR1 (phosphatase and actin regulator 1): IAGP PMID:32887874; IAGP PMID:33319763 | susceptibility, IAGP PMID:32374345
- F3 (coagulation factor III, tissue factor): EXP from CTD PMID:37248441
